heart morphogenesis (GO:0003007)
Danio rerio, FishEnrichr library GO Biological Process 2018

Set type: genes annotated to a Gene Ontology biological process

Genes (51):
- actc1a (actin alpha cardiac muscle 1a)
- acvr1l (activin A receptor, type 1 like)
- alpk3a (alpha kinase 3a)
- cald1b (caldesmon 1b)
- ccdc40 (coiled-coil domain 40 molecular ruler complex subunit)
- cemip2 (cell migration inducing hyaluronidase 2)
- chrd (chordin)
- chsy1 (chondroitin sulfate synthase 1)
- dhfr (dihydrofolate reductase)
- dnaaf19 (dynein axonemal assembly factor 19)
- dpf3 (double PHD fingers 3)
- dzip1 (DAZ interacting zinc finger protein 1)
- fbn3 (fibrillin 3)
- fgf8a (fibroblast growth factor 8a)
- fn1a (fibronectin 1a)
- foxh1 (forkhead box H1)
- gja3 (gap junction protein, alpha 3)
- glrx2 (glutaredoxin 2)
- hand2 (heart and neural crest derivatives expressed 2)
- hmgcrb (3-hydroxy-3-methylglutaryl-CoA reductase b)
- igf1ra (insulin like growth factor 1a receptor)
- igf1rb (insulin like growth factor 1b receptor)
- igfn1
- lrrc39 (leucine rich repeat containing 39)
- mef2ca (myocyte enhancer factor 2ca)
- mef2cb (myocyte enhancer factor 2cb)
- mespab (mesoderm posterior ab)
- mmd2a (monocyte to macrophage differentiation-associated 2a)
- mybpc1 (myosin binding protein C1)
- mybpc3 (myosin binding protein C3)
- mybpha (myosin binding protein Ha)
- mybphb (myosin binding protein Hb)
- myom2a (myomesin 2a)
- myom2b (myomesin 2b)
- myom3 (myomesin 3)
- ndr2 (nodal-related 2)
- nkx2
- noto (notochord homeobox)
- pbx2 (pre-B-cell leukemia homeobox 2)
- pbx4 (pre-B-cell leukemia transcription factor 4)
- pdcd10a (programmed cell death 10a)
- pdcd10b (programmed cell death 10b)
- pdlim7 (PDZ and LIM domain 7)
- ptpn21 (protein tyrosine phosphatase non-receptor type 21)
- smad5 (SMAD family member 5)
- smarcc1a (SWI/SNF related BAF chromatin remodeling complex subunit C1a)
- smarcd3b (SWI/SNF related BAF chromatin remodeling complex subunit D3b)
- spns2 (SPNS lysolipid transporter 2, sphingosine-1-phosphate)
- tbx16 (T-box transcription factor 16)
- tbxta (T-box transcription factor Ta)
- ttn.2 (titin, tandem duplicate 2)
